Relations of Homo sapiens G0S2 in curated interaction databases, through Pathway Commons

G0S2 interacts with ANKRD54 (BioGRID) [PMID 33961781]; BCL2L1 (IntAct/BioGRID) [PMID 32296183]; BCL2L2 (IntAct/BioGRID) [PMID 32296183]; BCL2L2-PABPN1 (IntAct/BioGRID) [PMID 32296183]; FERMT2 (BioGRID) [PMID 33961781]; HNF1A (BIND) [PMID 14988562]; HNF4A (BIND) [PMID 14988562]; HSPA5 (BioGRID) [PMID 33961781]; MIS18A (BioGRID) [PMID 33961781]; MTHFR (BioGRID) [PMID 33961781]; NEBL (BioGRID) [PMID 33961781]; OIP5 (BioGRID) [PMID 33961781]; PDIA5 (BioGRID) [PMID 33961781]; PNPLA2 (BioGRID) [PMID 26318046, 33961781]; RNF126 (BioGRID) [PMID 31371451]; RNF20 (BioGRID) [PMID 33961781]; RNF40 (BioGRID) [PMID 33961781]; RPL30 (BioGRID) [PMID 21988832]; SEC23IP (BioGRID) [PMID 33961781]; SUSD1 (BioGRID) [PMID 33961781]; UGT8 (BioGRID) [PMID 33961781]; USP16 (BioGRID) [PMID 33961781].